microRNA set: TOB1
Species: Homo sapiens
Database: miEAA, miRTarBase mature

microRNAs (20):
hsa-miR-26b-5p, hsa-miR-1297, hsa-miR-4465, hsa-miR-5697, hsa-miR-367-3p, hsa-miR-26a-5p, hsa-miR-4699-3p, hsa-miR-641, hsa-miR-92a-3p, hsa-miR-92b-3p, hsa-miR-498-5p, hsa-miR-218-5p, hsa-miR-363-3p, hsa-miR-32-5p, hsa-miR-338-5p, hsa-miR-25-3p, hsa-miR-335-3p, hsa-miR-889-3p, hsa-miR-1305, hsa-miR-17-5p
